Set: nucleus accumbens, right
Species: Homo sapiens
Database: Harmonizome dataset Allen Brain Atlas Adult Human Brain Tissue Gene Expression Profiles
Set type: tissue
Association: gene-tissue associations by differential expression of gene across tissues
Measurement: gene expression by microarray

High expression (1638):
SPATA1, ALG9, PPP1CB, LOC389895, RPF1, TOMM7, ADISSP, RACGAP1, DTNBP1, BLCAP, RNF32-DT, HSD17B6, NPPB, PDGFRL, LOC399815, RPSAP15, RPL31P11, DOCK11, RPL23, CALHM6, MIA3, TMEM186, MAP3K5, TAMM41, SIRAL1,
COCH, VSIG1, SAYSD1, PJA1, RNF5P1, DIO3OS, MIR9-2HG, G2E3, CARHSP1, SMKR1, GAR1, SERP1, IDNK, PNMT, LAMP5, RBBP7, RPS27, CNMD, SLITRK2, DKK3, GPR6, RUNDC1, IGSF22, SNHG8, NETO2,
STOM, NNAT, RABEPK, GTF2H5, TMEM91, DGAT2, SEM1, KLF5, CANX, CRYM, GPR137B, PENK, FAM162A, SBSN, RPLP1, ZMAT2, NUDT1, ECI2, C8orf48, HYKK, CDC123, TRIQK, NDUFAF8, PRKCH, SFXN2,
RPA2, PDYN, OTUD4, EEF1A1P24, ALKAL2, MZT1, CREBL2, TMEM18, ULK1, BATF3, FOXO1, INHA, SMIM30, NR1I3, BORCS7, RPSAP9, UCHL3, AMPD2, GSTM2, NSA2, TOMM70, PLPPR1, ARL2, SLC9A7, LINC00239,
RPSAP52, TMEM45A, SLC16A8, SYNPR, UBL5, RPL31, H2BC12, DTWD1, CHID1, NDUFB5, RHCE, ERMAP, CUTA, TAF9, ATE1, RELCH, DNPH1, ADI1, POLR3B, LOC646999, EDEM1, RARB, RNF7, RPL21, PTGIS,
KRT10-AS1, EIF1, GSKIP, ACTR3C, EXOSC2, PPCS, ANGEL2, MACROD2, RPL27A, EEF1A1, CHCHD1, LOC643630, KHDC1L, C11orf97, TTC12, ZNF883, PEX7, FKBP1B, DRD3, NFS1, P2RY1, ITFG1, ADK, ALG8, TM2D1,
SEC61G, LOC400684, GTF2F2, UQCR10, TBC1D10C, UBE2D2, PHF21B, RPS26P11, FBXO3, HEXB, AKAP11, PIANP, ARV1, TRAF3IP2-AS1, CCDC6, BBS1, GOLT1A, SLC16A2, RMDN2, SEPTIN14, TLE4, EEF1A1P9, NDUFC2, ILF3-DT, NKAIN3,
PDCD2L, TRAIP, ZNF649, ARPP21, C1orf50, LOC100288911, DLL3, COX18, EIF3H, TMEM272, ROPN1B, CFAP68, SEL1L2, HSPBP1, EIF2AK4, RLIG1, SEC13, CHMP3, RPL35A, PARK7, SPINK9, RPS19, NDUFA1, TNIK, KCNJ5-AS1,
DCLK3, POLE4, RESP18, UQCC2, YJEFN3, PTPN5, RNF34, PKIA, CNTNAP3P2, SERF1A, TMEM158, SLC25A14, SPRY1, RPL32, CCDC196, SFTPD, CLDN12, GSTM3, ZDBF2, SUMO3, VRK1, PARS2, SSBP1, RPS18, RGS20,
SEZ6, EDARADD, RPS2P32, ELP2, PABIR3, OCA2, LOC647030, AMZ2P1, CCDC77, PEG10, GPC5, RIDA, DGLUCY, MRPL20, NBPF4, CDIN1, FAM86DP, DIO3, CWC27, THRA, SLC49A4, RPSA, NDUFB2, LRRC56, SMIM7,
WDR3, WDHD1, TPD52L1, FKBP1A, PRR19, F12, SRM, GALNT1, LDAH, FHIP2A, RPL39L, HACD4, BSPRY, HSPB9, ITGAE, RNF150, UBQLN2, GSTO1, PPM1N, LOC729973, TUSC3, SLC25A5-AS1, SLCO1C1, NCDN, RPL22L1,
NDN, CDH11, KLHL35, SESN3, SCIN, KCTD4, RAB34, FRRS1L, CSTF1, NECAB1, PRSS35, MYB, PIGB, ADORA2B, SMIM15, MN1, USP37, NIT2, KCNA4, IPPK, LOC646719, B9D1, SOWAHA, PLPP3, OSBPL8,
RPS20, ATP5MG, SAMD13, WDR89, KIF22, CCDC7, RAPGEF1, ZNF473CR, LOC148430, RPL39, LSM3, GSTO2, DDX28, NDUFS8, PHLDB3, SOX1, RPRML, IFT25, NIFK, PPIL6, DPH5, OCIAD2, ASAP2, MAPKAPK5-AS1, IFT27,
KIF24, FRG1, HTR4, TRIM66, ACVR1C, GGTA1P, PPP1R9A, FTCDNL1, CLTRN, ADGRV1, NDUFS5, ANO3, SF3A1, C3orf70, PCDHGA1, TRAF3IP2, CUL4B, SLIRP, DDX54, TXNDC15, CNTNAP3, SLC4A3, RANBP3L, NDUFS3, HNRNPR,
MAN1A1, SERPINI2, TK1, RPS12, RAD9A, MMD2, PDPK1, KHDC1, RPA3, PMVK, CAMKV, MEIS2, KPRP, PPP1R1B, DAW1, PPIL1, ARPC3, LRMDA, EFHC1, CASP7, SHCBP1, KCNJ1, ADORA2A, HTR2C, HBM,
TMEM167B, MORN2, LOC644563, SUCO, ZZZ3, C6orf141, SERTAD4, TDRD12, BTG3, DUSP28, KCNIP1, SLC4A4, LPL, RPS4Y1, DYNLT2B, NXT2, SYNDIG1L, NUDT17, CDR2, SLK, ANKRD20A13P, H1-9P, CIAO2A, RUNX1-IT1, NUP133,
DRD1, KCNIP2, NAF1, COX7C, ZSCAN5A, UPB1, ALB, MMAA, HS6ST2, GPR149, ADHFE1, UQCC5, YPEL1, C5, ADAR, ARMC2, CTPS1, METTL8, FOXP1, CETN4P, PFN3, MDH1B, DCHS2, MTHFD1, PDE7B,
MTHFD2L, THBS3, CHST15, ERICH5, HEBP1, DNAJC25-GNG10, TXLNG, POU2AF3, TTC13, LRBA, TMEM248, C8orf88, PNO1, ZNF667, KDM3A, SNRPEP4, PDE1B, RIIAD1, TRIP13, SEMA3A, MAT1A, LOC441052, SMARCD3, TMEM219, TTYH1,
PSMB1, TRIML2, PMM2, ADCY5, PDE10A, RASGRP2, LINGO3, PGAP6, RPGRIP1L, TRIM71, RASD2, MARCHF5, KGD4, OBSCN-AS1, GINS2, RDH10, RGS9, GNAL, LOC100287015, TSPYL5, BPNT1, COMMD6, PHLDA1, ME3, NSUN3,
TMEM80, LINC01551, MORN5, CENPS, HADH, FIG4, SLMAP, COX7A2, SRI, PPP1R7, UTP25, RAB40AL, GNG7, PPP2R2A, FBLN5, DMAC1, TCTN1, ANKRD20A11P, GJB2, RBP4, FAM86B1, FAM86B3P, TMT1A, EPHA10, STRIP2,
ABLIM2, LOC643923, LMBR1, PNPLA4, CARNMT1, CFAP96, PON2, SLC27A5, RBM20, CCDC30, CCDC88C, PEX11A, PDCD4-AS1, GTF3C6, COX11, SH3RF2, NT5C3B, SSPN, MAPKAPK5, CLDN23, RPS17, RPF2, STIM2, MRPS28, UTP23,
SF3B6, ETNPPL, SCFD1, ACTR5, SAXO4, GGACT, MXRA7, DGKH, ERICH4, DBN1, ANKRD16, RBM43, LRRC34, MKKS, ALYREF, UQCRC2, GPR88, GCFC2, DGKB, OVCH1, RHOJ, RPL37, PPP1R1A, ERH, EYA1,
CFAP276, UFC1, FAT3, HTR1D, MRPL14, DNAJC3, RPS4X, ADAMTS3, RGS14, RAMP1, PCOTH, METTL9, ARF4, UROS, NPY5R, MRPS18C, GUCY1B1, MSANTD1, NSMCE4A, DGUOK, SLC30A4, BCL2L10, LRPAP1, RIC8B, TMEM238,
ZMYND10, BAG1, PMEPA1, IL17RA, ASH1L-AS1, LDAF1, FHOD1, DCT, TEX9, GABPA, LIPT2, CBLL1, ADAD2, CD302, RSPH1, POLR2G, UQCRBP1, B3GLCT, ITM2C, NOMO1, ABI3BP, ANKRD20A3P, ZNF260, DCK, IFT38,
NRL, RPL10A, KCNN4, LOC100287430, CDK5RAP1, TPT1P4, ABHD17C, EML1, POFUT3, CMSS1, RAP1GAP, ALDH6A1, RANGRF, LRRN3, ALKBH8, INTS7, CFAP20, PFDN5, RPL36A, ERLIN1, ZNHIT3, CA12, NPY, CLXN, BMPR1B,
PDGFC, B3GNT2, NME5, GAD2, YIPF3, TMEM263, SMAD1, CFAP69, NSG2, PDZD2, FAM161A, PCDH10, ADCY3, PPA2, PSMA2, SKIC8, GCLC, UFSP2, CPNE5, CETN2, CBR3, FGGY, GABRA4, AOAH, CFAP418,
DECR1, OLFM4, FAS, FIGNL1, ADRA2C, MERTK, COMMD10, ACTN2, POU3F1, TUSC1, LOC100240735, PLB1, OPRK1, EIF4A3, MRPL40, TAC1, FLJ44635, PABPC1L, CACNA2D3, PALS2, ALMS1P1, MRPL33, DPM2, CMPK2, UBR7,
MSH3, GSPT1, HRAS, VIM, ENTPD3, ARHGEF17, MTX3, NUDT11, XPO5, ADAMTS19, NUCB2, HEY1, ZC3H12B, FBXO15, EMC8, POLR1F, MAGOHB, CSMD3, ISCA2, CERT1, ARL5A, ALDH2, ZNF736, GPR155, TMEM131L,
HMGN2P15, IGSF5, SPMIP6, RPL30, CRNKL1, WNT6, NEURL2, BAIAP2, CSTF3, ACAA2, LRRIQ1, ANKRD20A5P, CNOT7, KCNAB1, GPAM, ABI2, FNBP1L, ANKRD30BL, EFEMP1, ZC3H12C, CRYBG3, CHMP2A, ALDH1L1, DUSP23, ZNF93,
CCNO, GMDS, LRP12, TMEM116, COL1A1, EGR2, MTRES1, ALG1, CDO1, RHBDF1, RPL14, SMURF2, LOC728485, CHMP1B, WNT10A, TMTC1, MIR17HG, DYNLRB2, NECAB2, CPE, BCR, RALGPS2, SAMD15, NPHP4, EIF1P3,
KRCC1, DBT, TMEM107, CD8A, KL, DIAPH2, PCP4L1, SOX9, MFGE8, PASK, RCN1, MGAT4A, SPRED1, TTC21A, WBP1, C8orf44, CFAP210, PNCK, AKAP5, WDR54, PCMTD2, ENO1, CREG1, LCA5L, AIMP1,
DRD2, HNRNPC, DACT2, NUPR2, SLC35D1, RPS4Y2, LAMTOR2, CIP2A, EEF1A1P12, ZC3HAV1L, RIPOR2, NDUFB6, RPS6KA6, PIGF, SIVA1, HAX1, AMZ2, MYL6B, CHST11, HAUS4, IRAG1-AS1, MMD, SNORD81, PROX2, SORBS1,
ELMOD1, SMOC2, ONECUT2, BOD1, MAJIN, ZNF710, GUCY1A1, CD247, CEP162, MRPL10, NEBL-AS1, TMEM94, C1D, ANKRD19P, NCBP1, MSRB2, RPS10, SOX9-AS1, ZNF658, RPLP0P2, SLC7A11, ASPHD2, LMLN, LRRC43, COX7A2L,
DLX6, MAPKAP1, PGM1, PHACTR1, DEPDC4, ACTR3B, COMMD8, CDK17, PLAAT1, B3GALT5-AS1, USP25, ADPRM, PIK3C2A, PELI1, CHST7, FAM229B, PCP4, RNF187, ABCA1, CFAP47, PPP2R5A, TTC33, C6orf52, TULP4, IMPA2,
IGFBPL1, AP1AR, LOC100289058, AARSD1, MLC1, ORC5, DANCR, PRMT8, SLC32A1, KLF8, VWDE, LARS2, TSBP1, DSEL, KDM5B, WFS1, PTGR2, AMOT, DHX36, LEMD3, ACTR3BP2, BOD1L2, KLHDC9, OSCP1, DENND1B,
DNMT3A, TCAF1, NUDT2, NEDD4L, CFAP43, LOC100131482, NBDY, HLA-F-AS1, SNRPF, DBF4, ANOS1, RRP7BP, AIFM2, PPP4R4, TMEM126A, PTGR1, PARP11, RPS29, PKP2, RADX, TNNC2, FBXO46, NDUFC1, CHCHD2, ZBTB24,
KHDRBS2, SORBS2, ASB9, SIRT3, RAP2C, CHTF8, LOC100289060, EEIG1, LINC02716, DNAH6, ZBED11, DNAAF10, TBC1D26, GPT2, MLLT3, DDX6, ZNF516, LOC440934, RIOX2, RPL13AP3, PDCD4, TRAPPC4, SSBP4, SORCS3, PHPT1,
GLT8D1, GABRA5, ITGAV, TAF7L, CTXN1, BTF3P11, TRAPPC12, TSTD1, OSMR, DAPK1, INTU, ECPAS, DGKI, SLC15A2, OR7E5P, ANKRD13A, LRRC10B, RAD54L, PTPRO, BBS12, DACH1, THBS4, HACD2, TRIM49, ST8SIA3,
PCYT1B, CCDC39, TRAPPC6A, EMC7, LYRM9, KRTDAP, MAPK4, KTN1-AS1, SIX3, GPD2, RAD1, MLF1, ANKRD45, CIMAP3, BCL11B, ADSL, NPAS4, SNRPG, CFTR, DERL2, RXYLT1, EIF3M, CZIB, BUD31, SNRPCP2,
CISD3, TMEM47, ACOX1, NWD1, MRPL54, RBP1, ATRAID, APLF, DGKK, PACRG, GABARAPL2, GUF1, SCAMP4, CDKN2AIP, ANKRD26, TDRD5, LOC729722, NDUFAB1, OR6Q1, CREM, NDUFAF6, ZRANB3, PDLIM7, RNF212, TMEM147,
SNHG32, TMEM120B, KLRC2, SFXN4, SPG21, SH3YL1, CACUL1, DENND2C, CCM2, FGF2, RNASEH2B, KIF9, TOMM5, GLG1, ARHGAP6, DIAPH3, DIAPH1, CXADR, RPL28, KRT10, CYP46A1, TMEM9B, DDOST, BATF, HSPH1,
IL23A, BNIP2, CHMP4A, FGFBP3, RAB9BP1, FAM209B, DCDC1, TESC, SIK3, LINC02880, HCFC2, MIMS2, IL17RD, MPPED2, CNIH1, FGFBP2, HMGN2P46, RINL, IFT43, UBP1, GORASP2, KLF15, WASHC3, GPR143, ACTN1,
UGP2, SIRAL2, RNF5, TRIP4, SPATA2, NT5E, RPL26, IFT70A, FRS2, HSPA13, FRG1BP, ZNF831, PRKACB, CCPG1, PRRG4, ALG10, RPS2, DOCK4, PUS7L, BCKDHB, USP24, DMRTC1, GSTM4, KIFBP, SELENBP1,
FAM171A1, PIGK, SCAMP1, RPL35, TOR3A, EEF1B2, B3GALT1, SACK1D, PYGL, FAM133A, HYDIN, DET1, IL17RB, APOC2, LNP1, RNF217, FAM50B, ADH4, CC2D2A, TDRD9, RPL19, BBOF1, FAABTP, DUS3L, SIMC1,
SLC26A8, SFN, TEX10, ONECUT3, ANGPTL1, FSIP1, CFAP58, NUDT9, POLR3GL, CFAP251, NR2E1, PATZ1, LOC100049716, NBAS, TBL1Y, PPP3CA, C11orf71, RSPH4A, ARL6, MAGED4B, TUBB1, SPON1, DPCD, LSM8, ANKRD34B,
PTPRZ1, DIP2C, PPP6C, S100Z, ANKRD20A8P, DNAJC19, TOMM34, RCBTB2, SEC11C, ZNF597, MCTP2, TMEM260, ALG5, SUSD4, PIERCE1, SCAMP1-AS1, PRTFDC1, ZNRF2P1, AGBL5, USP46-DT, FLJ40288, TTC22, PHGDH, RPLP2, TATDN3,
H2AC6, RPGRIP1, GCDH, HAUS6, H2AJ, ARHGAP20, FRA10AC1, ZNG1A, YPEL5, ERLEC1P1, CCDC146, CSNK1G3, CALB1, DNAH2, KCNH4, FEM1C, COX8A, C14orf93, CTSO, FBXO16, CPVL, KLHL15, CCDC74A, UQCRB, CWC25,
ALG14, WDR12, SPACA5, STIM1, TSPYL2, MRPL35, AP1S3, ZCWPW2, PAWR, GABRB1, RPS27A, NUP37, VAX1, ATP13A3, IRAK1BP1, RAB40B, RGS2, TPP1, GNB2, RPS10P7, DESI2, SNRPE, PTPDC1, MIA2, BMP6,
SMG8, ZNF236, ZNF185, ASCC3, ZNG1E, SMC4, TMCO4, C10orf67, RPL23A, DUSP14, PHF13, KREMEN1, TENT2, RC3H2, CYP4V2, PRKN, NHP2, NRN1L, AKR1B1, TRMT5, TLE1, FKRP, SH3GLB1, SRY, TPT1P9,
PIGX, BMPR1A, OPHN1, RNASEL, CCDC106, DSE, CHM, ZNF770, PATE2, CRADD, TMEM208, CD38, PLRG1, LGI1, KBTBD12, INPP5A, RAD17, RHPN1-AS1, RAB22A, CENPH, CCNI2, FAM95C, CDHR1, SNF8, PUS10,
SEC61B, FAM149A, C6orf118, AK7, DPY19L3, MRPL36, RSPH14, TTC23, CROT, IKBIP, MIR9-1HG, SGK3, ZNF277, SPATA13, CCDC47, RXRG, AP1S2, FTO, CADM2, MTPN, NEDD4, KCTD17, MEIG1, THADA, MIB1,
ZSCAN2, PCDHB2, CASD1, PEX12, YWHAZ, FHDC1, CDC40, TAF7, ADH5, MRPS16, MAP10, ZNF728, KCNA5, AHCY, LMO7, ZFP37, LONRF2, TBC1D32, PRKCI, GSTM2P1, C3orf38, WIF1, SF3B5, WDR17, GNRHR2,
COX4I1, SGIP1, COPZ1, PEX19, TCTN3, NMI, MRPS18A, BBS2, NHLRC1, NEK4, CLIP4, ZNF839, RBM24, WIPF3, PWWP2B, RYR3, N4BP2L1, DACH2, SOX6, NDUFA6, PSMB6, GRID1, DDAH1, TMEM252, PBXIP1,
TWF1, KIF16B, PNLDC1, RPL21P44, CORT, GPATCH4, APOE, THAP5, VLDLR-AS1, CYTH4, PLEKHA3, IL33, DLX5, APOC1, NID1, C1DP3, PTPN13, NME2, VAV1, AKR7A2, KPNA4, EEF1AKMT1, NKAIN4, EXOC8, CDH4,
PLBD1, ARHGEF26, STK17A, C1orf52, HBG1, DDIT4L, AMFR, ZFAND2A, SLC25A30, CCDC169, LOC100288929, HSPA14, HMGB2, SLX9, NBN, ULK4, SREK1IP1, CYP7B1, CENPK, CASTOR1, ZSWIM7, CKS1BP6, BEX2, PRDM16, ZNF26,
ACR, UMPS, RNASEK, KLHL2, DCTN6, PDE6B, P2RY13, PRDX4, CTBS, LOC100507530, MGC2889, SEL1L, ACTG1, TRIP6, USP18, RBM7, CHP2, MGC45800, DDX42, CMC1, AGL, CAMKMT, RPS9, CCR7, NFATC2,
PAM16, VAPA, LZTS1, ZMYM6, UBXN11, L3MBTL4, CENPC, BLOC1S3, SMCR8, CNN3, EPB41L4B, PRDM16-DT, S100A16, RUBCN, TRIB1, CPO, TMPRSS6, GRM3, SNRNP27, DCTN1-AS1, RAB11FIP2, TMEM168, ACAP2, CAMLG, RPL15,
PAXIP1-DT, HTR3A, SNRPA, SLX4IP, BIRC3, DCX, DUS4L, TRERF1, SNX11, ZFHX4-AS1, MYO6, GNL3, SYNPO2L, FARS2, MYCL, CHRDL2, EDN1, DCPH1, CYSLTR2, SLC8A1, LEPROTL1, ANKRD30BP2, COL6A5, NPHP1, SMPD3,
PABIR2, DHODH, PTPN1, LMO3, SLC60A2, ALDH7A1, EIF3F, DDX4, ABI1, PTRHD1, NAA30, ALPK1, POP4, KLRC1, CEP89, EFCAB6, PCDH8, HSP90B1, ERGIC3, HERC5, MT3, HPR, DHRS3, FLJ16124, ZNF610,
ZNF441, RAP1B, METTL26, RNF139, OTOF, OAF, RPLP0, LCLAT1, COQ5, RRP1B, RPL12, MALSU1, SYCE3, ZMYM2, CIB1, PSMF1, RMI2, NR1H3, ERCC8, C15orf62, PET100, SBF2, ARPP19, TEKT2, ADM5,
FAM184B, DYDC2, FGD4, ZNF572, FBXL21P, APH1A, MORC1, ITGB1BP1, HES4, ARMH1, STYXL1, KLHL27, GRB10, SPATA4, ATP8A1, XPNPEP3, NOL4, MAGEL2, SYTL5, SMC6, GULP1, ELAPOR1, P2RY12, CD58, DOCK7,
GABRA2, SH3BGR, DIMT1, LINC00158, CHEK2, ZMYND12, MED21, ZNF138, MAD2L1, IGFN1, SHE, ACP6, ZNF177, ZNF211, RPAIN, KCNK2, CHCHD5, INSYN2A, RAE1, GLT8D2, SPAG8, SPICE1, IVNS1ABP, STOX1, DHRSX,
PLTP, TXLNGY, SYT6, DENND1C, POLR2I, MRC1, PRMT5, CT45A1, CFAP91, NEK10, ECHS1, SERHL, FOLR1, NT5C3A, PI15, ZNF682, EPCAM, KIAA0753, AIMP2, MGMT, MRPL3, RABL2B, SPR, SIPA1L1, UBE3A,
PLPPR3, POC5, SLC1A2, FZD4, DSP, ATP5MC1, NOG, LOC440084, SNRPB2, HIGD2A, MYL5, MPLKIP, RYR2, CMKLR2, PDHA1, DRC3, RERG, AKIP1, RAB9B, ODR4, SAP30, MDN1, FAM171B, ABAT, POLR1E,
TP53TG1, CNIH4, CHCHD3, HSBP1, LOC100294362, LOC644083, ZFP69, LRRC37A6P, LTO1, TMEM50A, MKRN3, PRKAG2, SLC13A5, PCDH11X, SLC2A12, PNPLA8, RBM26, PLA2G7, PACS1, NDUFA8, HINT1, GAS1, NANOS1, ENTPD6, SLC1A3,
GPR52, KRT4, KIF20B, CRYL1, PTPN7, DLG3, LRP4, TMEM67, SUGT1P3, SDCBP, GREB1, CRABP2, PPP1R8
